# Urinary Urgency, CTCAE 5

Organism: Homo sapiens
Source: DisGeNET, all sources
Class: Finding

Score 0.1 to 0.3 (34):
ADH1C GBA1 GLUD2 HSPD1 INHBA KCNC3 KIF5A LMNB1 MAPT NR4A2 ALDH18A1 RTN2 ATXN2 ATXN8OS SNCA SPAST SPG7 TBP CACNA1G SNCAIP LRIG2 WASHC5 ZFYVE26 ATXN10 SACS
COQ2 ATL1 TRPV4 PINK1 FA2H SPG11 MARS2 NIPA1 CPT1C

UMLS: C4553976
